Compounds and their targets, Probes & Drugs
Organism: Homo sapiens

FABP1-IN-1: FABP1 (biochemical pActivity 5.35)
Docosahexaenoyl Ethanolamide: FABP1 (biochemical pActivity 6.79)
PD023259: FABP1 (biochemical pActivity 7.21); CNR2 (biochemical pActivity 6.05)
N-Oleoylethanolamine: FABP1 (biochemical pActivity 7.37); CNR1 (biochemical pActivity 5.96); TRPV1 (biochemical pActivity 5.44)
PHYTANIC ACID: FABP1 (biochemical pActivity 7.44); RXRA (agonist)
DAUDA: FABP2 (biochemical pActivity 6.48)
PD005385: FABP3 (biochemical pActivity 5.41); FABP4 (biochemical pActivity 6.23)
SBFI-26: FABP3 (biochemical pActivity 5.46); FABP5 (biochemical pActivity 6.05); FABP7 (biochemical pActivity 6.22)
FABP-IN-2: FABP3 (biochemical pActivity 5.94); FABP4 (biochemical pActivity 5.37)
PMID27109571-Compound-35: FABP3 (biochemical pActivity 6.1); FABP5 (biochemical pActivity 4.63); FABP4 (biochemical pActivity 5.85)
FABP-IN-1: FABP3 (biochemical pActivity 6.46); FABP5 (biochemical pActivity 6.26); FABP7 (biochemical pActivity 6.17)
PD179968: FABP4 (biochemical pActivity 4.92)
PD179989: FABP4 (biochemical pActivity 4.92)
PD179926: FABP4 (biochemical pActivity 5.0)
PD179855: FABP4 (biochemical pActivity 5.07)
PMID27109571-Compound-8: FABP4 (biochemical pActivity 5.15)
PD180004: FABP4 (biochemical pActivity 5.21)
PD180040: FABP4 (biochemical pActivity 5.37); FABP5 (biochemical pActivity 4.77); FABP3 (biochemical pActivity 4.38)
PD179512: FABP4 (biochemical pActivity 5.44)
PMID27109571-Compound-22: FABP4 (biochemical pActivity 5.89); FABP5 (biochemical pActivity 7.05)
PD007459: FABP4 (biochemical pActivity 6.0)
PMID27109571-Compound-31: FABP4 (biochemical pActivity 6.28); FABP5 (biochemical pActivity 5.2)
PD004865: FABP4 (biochemical pActivity 6.76)
PMID27109571-Compound-27: FABP4 (biochemical pActivity 6.82); FABP5 (biochemical pActivity 4.63)
PMID27109571-Compound-28: FABP4 (biochemical pActivity 6.85); FABP5 (biochemical pActivity 4.71)
PMID27109571-Compound-29: FABP4 (biochemical pActivity 7.0); FABP5 (biochemical pActivity 4.86)
PMID27109571-Compound-30: FABP4 (biochemical pActivity 7.3); FABP5 (biochemical pActivity 5.42)
PMID27109571-Compound-13: FABP4 (biochemical pActivity 7.44); FABP5 (biochemical pActivity 6.74)
PMID27109571-Compound-16: FABP4 (biochemical pActivity 7.48); FABP5 (biochemical pActivity 7.02)
FABP4-IN-3: FABP4 (biochemical pActivity 7.6); FABP3 (biochemical pActivity 7.82)
PMID27109571-Compound-17: FABP4 (biochemical pActivity 7.6); FABP5 (biochemical pActivity 7.19)
PMID27109571-Compound-36: FABP4 (biochemical pActivity 7.66); FABP5 (biochemical pActivity 7.52)
PMID27109571-Compound-25: FABP4 (biochemical pActivity 7.7); FABP5 (biochemical pActivity 7.52)
PMID27109571-Compound-18: FABP4 (biochemical pActivity 7.77); FABP5 (biochemical pActivity 7.1)
PD179695: FABP4 (biochemical pActivity 7.8); FABP5 (biochemical pActivity 8.52)
PMID27109571-Compound-20: FABP4 (biochemical pActivity 7.89); FABP5 (biochemical pActivity 7.29)
BMS480404: FABP4 (biochemical pActivity 8.6); FABP5 (biochemical pActivity 7.48)
PD119741: FABP4 (cellular pActivity 4.94); FABP3 (cellular pActivity 5.72)
WAY-299864: FABP4 (cellular pActivity 6.16)
WAY-320193: FABP4 (cellular pActivity 6.21)
